# cone retinal bipolar cell

Organism: Danio rerio
Source: ZFIN single-gene phenotypes, by affected structure or process
Aspect: zebrafish anatomy

A bipolar neuron found in the retina and having connections with cone photoreceptor cells and neurons in the inner plexiform layer.

Genes whose perturbation gives this phenotype (1):
- pum3 (pumilio RNA-binding family member 3): (disorganized) WT + MO1-pum3 ZDB-PUB-090330-9

Identifier: ZFA:0009322
Synonyms: cone retinal bipolar cells
Parent terms: is a retinal bipolar neuron
